TCF3 (transcription factor 3)
Homo sapiens, RegNetwork

Targets (955):
ABCA17P, ABCB6, ABCC11, ABHD8, ABL2, ABR, ACADVL, ACD, ACKR3, ACLY, ACRBP, ACTRT2, ADAMTS17, ADAMTS5, ADAMTSL3, ADCY1, ADSL, AEBP1, AGAP3, AICDA, ALDOA, ALDOB, ALOX12, ALX3, AMD1,
AMHR2, AMMECR1, AMMECR1L, ANGPTL1, ANGPTL6, ANKMY2, ANKRD2, ANKRD34C, ANKZF1, AP4M1, APBB1, APC, APEH, APP, AQP3, ARC, ARHGAP1, ARHGAP25, ARHGAP9, ARID1B, ARL6IP6, ARMC10, ASCL3, ASF1A, ASIC2,
ATP2B1-AS1, ATP2C1, ATP6V0E2-AS1, ATP8B5P, ATPAF1, ATXN7L3, AVPR1B, B4GALT7, BAD, BAZ1B, BBC3, BCL6B, BHLHA15, BMP6, BRD2, BRD4, BRINP1, BRSK1, BTS1, C10orf105, C12orf42, C15orf62, C17orf58, C1orf122, C1orf21,
C6orf89, C7, CACNA1G-AS1, CACNG1, CADM3, CALM1, CALM3, CAMK2N1, CAPG, CAVIN2, CBFA2T3, CBLC, CCAR2, CCDC83, CCDC9B, CCND3, CCNJ, CCNJL, CCR10, CD4, CD40LG, CD63, CDC42EP3, CDH1, CDH23,
CDH8, CDIPTOSP, CDK2AP1, CDK6, CDKN1A, CDKN1C, CEBPA-DT, CELF6, CELSR2, CENATAC, CEP170P1, CEP41, CEP85L, CES5AP1, CFAP99, CFL1, CHAT, CHIC2, CHMP2A, CHN1, CHRD, CHRNA10, CHRNA7, CHRNG, CHST14,
CHST5, CIC, CLASP2, CLCN6, CLEC12B, CLEC16A, CLIC1, CMPK1, CMTM5, CNGA1, CNGA4, CNNM2, CNNM3, CNTNAP1, COA3, COG1, COL6A5, COL9A3, COLEC10, COPE, COPS9, CORO1C, CORO2A, COX4I2, COXFA4L2,
CPA2, CPEB1, CPXM2, CR2, CRABP1, CREBBP, CRYAB, CTIF, CTNNB1, CUL9, CYLD, DALRD3, DCLRE1A, DDIT3, DDIT4L, DDX56, DEFB124, DENND11, DGAT2, DGKD, DLG1-AS1, DLL3, DLL4, DMRT3, DMRTA1,
DNMT3A, DOCK3, DPCD, DPEP1, DPYSL2, DRAIC, DRAP1, DRD5, DSC3, DSCAM, DTX2, DUSP10, DYRK2, EBF2, ECPAS, EDC4, EDN1, EGLN2, ELAC2, ELAVL2, ELAVL4, ELF4, ELK3, ELMO1, ELP5,
EMID1, EMSY, ENPP5, ENTR1, EOMES, EP300, EPAS1, EPHA2, EPHB3, ERI3, ERMAP, ERP44, ESR1, ESRRG, ETS1, ETV4, EXO1, EXOC3L1, EXOSC6, EYA3, EZH1, FAM186B, FAM78A, FANCM, FAP,
FASTKD5, FAU, FBXO44, FER1L6-AS1, FERD3L, FGF17, FGF20, FGFR4, FHOD3, FIGNL2, FLOT1, FMNL2, FOXA3, FOXD1, FOXF2, FOXO4, FOXP1, FOXP2, FOXRED2, FSCN3, FTO, FUT2BP, FZD1, FZD6, GABARAPL2,
GABBR2, GABRG2, GAN, GAS5, GCN1, GCNA, GDF10, GDF6, GET4, GFOD2, GFRA3, GGN, GIT2, GJA4, GJB4, GK2, GLP2R, GMIP, GNG3, GOLGA1, GOLM2, GOPC, GPC4, GPM6B, GPR137,
GPR142, GPR37, GPS2, GRB14, GRIK5, GRIN2C, GRINA, GRM1, GRM7, GSG1L, H19, H2AC12, H2AC13, H2AC14, H2AC15, H2AC16, H2AC6, H2BC1, H2BC26, H3-3B, H3C10, HAMP, HAND1, HAND2, HCK,
HCST, HDAC3, HES2, HES6, HES7, HMCN1, HNF4A, HOTTIP, HOXA1, HOXA10, HOXA10-HOXA9, HOXA11-AS, HOXC10, HOXC4, HOXC5, HOXC6, HOXD8, HOXD9, HR, HRK, HS3ST3B1, HSD11B2, HSPA12B, HSPB2, HSPB2-C11orf52,
HTR3A, HYPK, ID1, ID2, ID3, IFT20, IGSF9B, IK, IL11RA, IL17B, IL19, IL38, IL5RA, ILDR1, IMPDH2, INE1, INHBB, INKA1, INKA2-AS1, INS, INSC, INSYN2A, IQCJ, IQCJ-SCHIP1, IQSEC1,
IRF2BPL, IRS1, IRS2, IRX1, ISYNA1, ITGA6, ITGA7, ITPKC, ITPRID1, KALRN, KANK1, KAT2B, KAT5, KCNA6, KCNC1, KCNIP2, KCTD1, KHSRP, KIF13A, KIF26A, KIRREL2, KLF10, KLHDC7A, KLHL28, KLHL42,
KLK1, KRAS, KRT17, KRT32, KRTAP15-1, KRTAP7-1, KXD1, LAMC3, LAPTM4B, LBX1-AS1, LCK, LCP2, LDB1, LEMD1, LENG1, LENG9, LFNG, LGALS12, LGALS9, LHX2, LHX4-AS1, LHX8, LINC00299, LINC00623, LINC00869,
LINC01124, LINC01138, LINC01191, LINC01630, LINC02398, LINGO1, LIPT2, LMBRD2, LMO2, LMX1B, LOC100129175, LOC100130691, LOC100134368, LOC100506472, LOC285074, LOC606724, LOXL1, LRATD1, LRMDA, LRRC20, LRRC26, LRRC37A3, LRRC8B, LRRC8D, LRRN2,
LSM1, LSP1, LSR, LTB4R, LTB4R2, LTBP4, LYL1, LYN, MAFA, MAN2C1, MAP1A, MAP3K11, MAP3K14, MAPK1, MAPK3, MAPK8IP3, MAPKAPK2, MAPKAPK3, MBP, MDFI, MECOM, MED13, MED22, MEF2C, MEGF11,
MEIS1-AS3, MELTF-AS1, MET, MFNG, MGAT5B, MGC12916, MICU2, MINPP1, MIR1286, MIR137, MIR137HG, MIR141, MIR181C, MIR181D, MIR200A, MIR200B, MIR200C, MIR218-2, MIR219B, MIR23A, MIR23AHG, MIR23B, MIR24-1, MIR24-2, MIR2682,
MIR27A, MIR27B, MIR3065, MIR3123, MIR3126, MIR3143, MIR328, MIR3621, MIR3655, MIR3662, MIR3678, MIR383, MIR384, MIR3913-1, MIR429, MIR4304, MIR4307, MIR4323, MIR4429, MIR4657, MIR4666A, MIR4673, MIR4701, MIR4711, MIR4737,
MIR4739, MIR4759, MIR4769, MIR4787, MIR497, MIR497HG, MIR5008, MIR5187, MIR5189, MIR5685, MIR601, MIR646HG, MIR675, MLLT6, MNMIP1, MORC1, MPV17, MPV17L2, MPZL3, MROH6, MROH8, MRPL28, MRPL53, MRPL58, MRPS24,
MSANTD2, MSC, MSRB1, MT4, MTMR4, MUC20, MUSK, MXI1, MYBL1, MYC, MYF5, MYH4, MYH6, MYOC, MYOD1, MYOG, N4BP2L1, NAA15, NANOS3, NAPRT, NBEAL2, NBL1, NCDN, NCKIPSD, NCOA4,
NDUFAF3, NEB, NEDD9, NEUROD2, NEUROG3, NFATC3, NFE2L2, NFIA, NHLRC2, NKAIN4, NLGN2, NME3, NOL4L, NPAS4, NPEPL1, NPNT, NPPC, NPSR1-AS1, NPTN, NR0B2, NR4A1, NR4A3, NSF, NSFP1, NSG2,
NTF3, NTN3, NUDT1, NUFIP2, NUMB, NUP93, NXPH3, NXPH4, ODAD3, OGT, OLFM2, OLFML2A, OLIG3, OPCML, OR2H2, OR5M11, OTOP2, OTOS, OTX1, OXCT1, P3H3, PAK3, PAQR9, PARD3, PARD6B,
PARP8, PAX1, PAX4, PC, PCARE, PCBP4, PCDH12, PCDH20, PCDH8, PCDHB14, PCDHB3, PCDHGB4, PDE4DIP, PDE7A, PDGFB, PDX1, PDZRN3, PGPEP1, PHACTR2-AS1, PHACTR3, PHYHIP, PI15, PIANP, PICK1, PIM2,
PIP4K2B, PIRT, PITPNM3, PITX2, PKD2, PLCB1, PLCL2, PLEKHA7, PLEKHB1, PLEKHG5, PLEKHH3, PLPPR4, PLXNA4, PMEL, PMP22, PMVK, PNMA2, PNPLA1, POLR1D, POMGNT1, POU2F2, POU3F3, POU5F1, PPARA, PPARGC1B,
PPFIA2, PPFIBP2, PPM1N, PPP1R15B, PPP1R1B, PPP2R2B, PPT1, PPT2, PPT2-EGFL8, PRDX5, PRELID2, PRKCZ, PRMT6, PRMT8, PROSER1, PRPF19, PRR13, PRRG3, PRRT3-AS1, PRSS23, PRTFDC1, PRXL2A, PSMB4, PSMD4, PSMD9,
PSPN, PTCHD1-AS, PTGIR, PURA, PURB, PYGO2, PYY, QRICH1, QTMAN, QTRT1, RAB26, RAD23B, RAG1, RALGAPA1, RALGAPA2, RALGAPB, RANBP17, RAPGEF5, RARA, RASD1, RBBP5, RBM26, RBMS3, RBPJL, RCOR2,
RD3L, RECQL4, RELL2, RFX7, RGS3, RHOC, RILP, RIMKLB, RIPOR1, RMND5A, RNASEH2C, RND2, RNF115, RNF133, RNF148, RNF19A, RORC, RPL3L, RPRM, RPS11, RPS21, RPS26, RRP36, RSPH3, RTL9,
RUBCN, RUNX1T1, RUSC1, RXRB, SACK1H, SAMD4A, SCAMP3, SCARF1, SCARF2, SCARNA16, SCARNA21, SCFD2, SDC3, SEC14L1, SEC31B, SELENON, SELL, SEMA6D, SENP2, SERGEF, SERPING1, SESN3, SETD1A, SFTA3, SGPP2,
SH3BP1, SH3GLB2, SH3KBP1, SHC3, SHISA2, SIM2, SIN3A, SIX1, SKP2, SLC12A5, SLC12A6, SLC18A1, SLC18A3, SLC22A11, SLC25A25, SLC25A35, SLC28A3, SLC35D3, SLC37A2, SLC39A2, SLC41A1, SLC46A2, SLC4A3, SLC5A5, SLC6A14,
SLC6A4, SLC6A6, SLC9A7, SLCO2B1, SLEAR, SLITRK5, SMAD5, SMARCA1, SMARCB1, SMTN, SNAP91, SNAR-G1, SNAR-G2, SND1, SNHG20, SNORA55, SNORA68, SNORD111, SNORD23, SNORD33, SNORD34, SNORD35A, SNORD44, SNORD74, SNORD75,
SNORD76, SNORD77, SNORD78, SORT1, SOX10, SOX12, SOX15, SPATA9, SPATC1, SPCS1, SPDEF, SPECC1, SPP2, SPRED3, SRA1, SRCIN1, SRF, SRPRA, SRRM4, SSBP3, SSC5D, SSH2, ST6GALNAC5, STAG1, STAG2,
STAT5B, STEEP1, STK32A, STK39, STOX2, STX18, STXBP5-AS1, SULF1, SV2A, SVEP1, SYDE2, SYS1, SYS1-DBNDD2, SYT6, SYVN1, TACC2, TAF3, TAFA2, TAL1, TAL2, TAS2R40, TBC1D10C, TBC1D22A, TBC1D24, TCF12,
TCF20, TCF21, TCF3, TECPR1, TESK2, TFAP2A-AS1, TFDP2, TFPT, TGFBR1, TGIF1, THAP7-AS1, THBD, TIMP2, TJAP1, TJP2, TKTL1, TLE3, TLR2, TM7SF2, TMEM106C, TMEM132E-DT, TMEM143, TMEM170B, TMEM178A, TMEM190,
TMEM200C, TMEM204, TMEM238, TMEM52, TMEM63A, TMPO, TMPRSS13, TMT1A, TNFAIP2, TNPO1, TNPO3, TNRC6B, TOMM40L, TOP6BL, TP53BP1, TP53INP2, TPD52L1, TRAF3IP2, TRAF4, TRAPPC6A, TRIM23, TRIM3, TRIM71, TRIO, TRIP10,
TRIP12, TRIR, TRMT61A, TRPV6, TSHZ1, TSHZ3, TSKU, TSPAN17, TTYH1, TUT1, TWIST1, UBALD2, UBE2I, UBE2L3, UBOX5, UBQLN4, UBXN10, UMOD, USB1, USP53, UTP15, UTP4, VAMP2, VPS25, VSIG10L,
VSTM2B, WDR81, WHAMM, WHR1, WNT10A, WNT2, WNT2B, WT1-AS, WTAP, WWC1, YARS2, ZBTB16, ZBTB18, ZBTB20, ZC3H3, ZFAT, ZFP36L2, ZFTRAF1, ZG16, ZMAT2, ZMIZ1-AS1, ZNF205, ZNF274, ZNF319, ZNF408,
ZNF503-AS1, ZNF710, ZNRF2, ZPR1, ZRANB2
